Organism: Drosophila melanogaster
Source: FlyEnrichr library GO Biological Process 2018
Set type: genes annotated to a Gene Ontology biological process

Genes (11):
- CG14411 (uncharacterized protein)
- CG5026 (uncharacterized protein)
- CG6707 (uncharacterized protein)
- CG6805 (uncharacterized protein)
- CG9784 (uncharacterized protein)
- INPP5E (Inositol polyphosphate 5-phosphatase E)
- Ocrl (Oculocerebrorenal syndrome of Lowe)
- Pten (Phosphatase and tensin homolog)
- Sac1 (Sac1 phosphatase)
- sp3 (spermathreecae)
- Synj (Synaptojanin)

Set: phosphatidylinositol dephosphorylation (GO:0046856)
